SOX1 (SRY-box transcription factor 1)
Homo sapiens, TransmiR v3, ChIP-seq

Level 2: binding at a promoter supported by high-throughput data (2):
- hsa-mir-1244-1
- hsa-mir-3119-2
